# Hermansky-Pudlak syndrome 2

Organism: Saccharomyces cerevisiae S288C
Source: Alliance of Genome Resources disease annotations
Evidence codes: IEA electronic annotation

A Hermansky-Pudlak syndrome that has material basis in homozygous or compound heterozygous mutation in the gene encoding the beta-3A subunit of the AP3 complex (AP3B1) on chromosome 5q14.1.

Associated genes (2):
- APL5 (Apl5p): implicated via orthology, IEA based on Ap3d1 (Mmu)
- APL6 (AP-3 complex subunit beta): implicated via orthology, IEA based on AP3B1 (Hsa), Ap3b1 (Mmu)

Identifier: DOID:0060540
Synonyms: Hermansky-Pudlak syndrome with neutropenia; HPS2; Platelet defects and oculocutaneous albinism
Parent terms: is a Hermansky-Pudlak syndrome
